# GOBP_NITROGEN_UTILIZATION

Organism: Mus musculus
Source: MSigDB 2026.2.Mm, GO biological process

nitrogen utilization

Members (5):
Asl Bcl2 Bax Glul Nr1h4

Exact source: GO:0019740
